bakuchiol
Homo sapiens, Harmonizome dataset CTD Gene-Chemical Interactions

Link: http://ctdbase.org/detail.go?type=chem&acc=C012765
Set type: chemical
Association: gene-chemical associations by manual literature curation
Measurement: association by literature curation

Genes (9):
- BAX (BCL2 associated X, apoptosis regulator)
- CASP3 (caspase 3)
- BCL2 (BCL2 apoptosis regulator)
- MAPK1 (mitogen-activated protein kinase 1)
- ACTA2 (actin alpha 2, smooth muscle)
- PARP1 (poly(ADP-ribose) polymerase 1)
- MAPK3 (mitogen-activated protein kinase 3)
- MAPK14 (mitogen-activated protein kinase 14)
- MAPK8 (mitogen-activated protein kinase 8)
